Organism: Danio rerio
Source: Alliance of Genome Resources disease annotations
Evidence codes: IEA electronic annotation

Associated genes (1):
- slc44a4 (solute carrier family 44 member 4): implicated via orthology, IEA based on SLC44A4 (Hsa)

Disease: autosomal dominant nonsyndromic deafness 72
An autosomal dominant nonsyndromic deafness that has material basis in heterozygous mutation in the SLC44A4 gene on chromosome 6p21.
Identifier: DOID:0080268
Synonyms: autosomal dominant deafness 72; DFNA72; HEARING LOSS, AUTOSOMAL DOMINANT 72; SLC44A4-RELATED CONDITION
Parent terms: is a autosomal dominant nonsyndromic deafness
